Kallikreins (KLK)
Homo sapiens, HGNC gene groups

Kallikreins are a subgroup of serine proteases, enzymes capable of cleaving peptide bonds in proteins. In humans, plasma kallikrein ( KLKB1 ) has no known homologue, while tissue kallikrein-related peptidases ( KLKs ) encode a family of fifteen closely related serine proteases. These genes are localised to chromosome 19q13, forming the largest contiguous cluster of proteases within the human genome. Kallikreins are responsible for the coordination of various physiological functions including blood pressure, semen liquefaction and skin desquamation.

Identifier: HGNC group 616

Members (16):
KLK4, KLK8, KLK3, KLK7, KLKB1, KLK9, KLK15, KLK13, KLK6, KLK11, KLK5, KLK10, KLK14, KLK12, KLK1, KLK2
